Disease: bipolar disorder
Species: Homo sapiens
Database: Rat Genome Database disease ontology annotations
Description: A mood disorder that involves alternating periods of mania and depression.
Identifier: DOID:3312
Synonyms: bipolar affective disorder; bipolar affective psychoses; bipolar affective psychosis; bipolar and related disorders; bipolar depression; bipolar disorder manic phase
Parent terms: is a mood disorder
Child terms with annotated genes: Major Affective Disorder 7 (1)
Evidence codes: EXP inferred from experiment; IAGP association of genotype and phenotype; IDA direct assay; IEA electronic annotation; IEP expression pattern; ISO sequence orthology; ISS sequence or structural similarity

Genes annotated directly (173):
- ACE (angiotensin I converting enzyme): IEA from GAD PMID:15118671
- ADCY2: EXP from CTD PMID:31043756; ISS from MouseDO
- ADD3: EXP from CTD PMID:31043756
- ADIPOQ: IEP PMID:22137759
- AEBP1 (AE binding protein 1): IAGP from ClinVar PMID:28492532
- AFG3L2 (AFG3 like matrix AAA peptidase subunit 2): IAGP from ClinVar PMID:25741868
- AGT: IEA from GAD PMID:15118671
- AKAP11 (A-kinase anchoring protein 11): EXP from CTD PMID:35410376
- AKR1C4: EXP from CTD PMID:21570127
- AKT1: IAGP PMID:20214684
- ANK3 (ankyrin 3): EXP from CTD PMID:18711365 | susceptibility, IAGP PMID:33729739
- ATM: IAGP from ClinVar PMID:15054841; IAGP from ClinVar PMID:17344846
- ATP1A3: IAGP PMID:9646882; ISS from MouseDO
- AVPR1B: IAGP PMID:24012103
- BDNF: EXP from CTD PMID:14708030; IEA from GAD PMID:15118671
- BHLHE40: EXP from CTD PMID:25395965
- BMAL1: sexual dimorphism, IAGP PMID:30121446
- BRAF: IAGP from ClinVar PMID:17704260
- BRCA2 (BRCA2 DNA repair associated): IAGP from ClinVar PMID:25741868
- BRD1: susceptibility, IAGP PMID:16924267
- CACNA1C: EXP from CTD PMID:18711365
- CACNA1D: EXP from CTD PMID:28194001
- CACNA1G: IAGP from ClinVar PMID:25741868
- CAMK2A: ISS from MouseDO
- CCL2: IAGP PMID:15034225
- CD47: EXP from CTD PMID:31043756
- CDC42 (cell division cycle 42): IEP PMID:18391128
- CDH1: IAGP from ClinVar PMID:25741868
- CFTR: IAGP from ClinVar PMID:11186891
- CHD2: IAGP from ClinVar; IAGP from ClinVar PMID:23708187
- CHD3: IAGP from ClinVar PMID:22495309
- CHRM2: IAGP PMID:20351719; IEP PMID:19103464
- CHRNB3 (cholinergic receptor nicotinic beta 3 subunit): susceptibility, IAGP PMID:21191315
- CLCN2: IAGP from ClinVar PMID:25741868
- CLOCK: ISS from MouseDO
- COL12A1: IAGP from ClinVar PMID:28492532
- COL1A2: IAGP from ClinVar PMID:12362985
- COMT: EXP from CTD PMID:11772685; IDA PMID:16984965
- CPLX1: EXP from CTD PMID:14708030
- CPLX2: EXP from CTD PMID:14708030
- CR2: IAGP from ClinVar PMID:28492532
- CS: ISO PMID:20372980; ISO PMID:24359811 | treatment, ISO PMID:17367908
- DAOA: susceptibility, IAGP PMID:14966479
- DDC: IAGP PMID:12555230
- DISC1: IAGP PMID:18317464; IAGP PMID:21222298 | susceptibility, IAGP PMID:15386212
- DIXDC1: EXP from CTD PMID:27752079
- DMD: IAGP from ClinVar PMID:28492532
- DNAJB6: IAGP from ClinVar PMID:28492532
- DNMT3A: IAGP from ClinVar PMID:28492532
- DRD1: EXP from CTD PMID:19153942
- DRD5 (dopamine receptor D5): EXP from CTD PMID:14708030
- ERBB4: ISO PMID:34189720
- FADS2: EXP from CTD PMID:31043756
- FBN1: IAGP from ClinVar PMID:25741868
- FSTL5: EXP from CTD PMID:31043756
- GABRA3: IAGP PMID:11840313
- GABRA5: IAGP PMID:9514592
- GAD1: EXP from CTD PMID:15560956; IDA PMID:18534564
- GAD2: EXP from CTD PMID:15560956; ISO PMID:34189720
- GCH1: IAGP PMID:15909293
- GRIK2: EXP from CTD PMID:18332879
- GRIN2A: EXP from CTD PMID:31043756; IAGP PMID:12809987
- GRIN2B: IAGP PMID:16549338
- GRK3: EXP from CTD PMID:12808434
- GRN: IEP PMID:24581833
- GSK3A: EXP from CTD PMID:20357757
- GSK3B (glycogen synthase kinase 3 beta): EXP from CTD PMID:20357757; IAGP PMID:16397405; IAGP PMID:17357145
- HDAC5: EXP from CTD PMID:31043756
- HLA-DRA: IEP PMID:16687443
- HPRT1: IAGP from ClinVar PMID:24940672
- HTR2A: EXP from CTD PMID:14708030; IEA from GAD PMID:15118671
- HTR2C (5-hydroxytryptamine receptor 2C): IAGP PMID:8823764
- IMPA2: IAGP PMID:9322233; IEP PMID:11673796 | susceptibility, IAGP PMID:14699425
- INS: EXP from CTD PMID:5506046
- IRF2BP2: IAGP from ClinVar PMID:28492532
- ITIH1: EXP from CTD PMID:31043756
- KAT6B: IAGP PMID:24444492
- KBTBD13 (kelch repeat and BTB domain containing 13): IAGP from ClinVar PMID:28492532
- KCNA1: IAGP from ClinVar PMID:28492532
- KCNH2: IAGP from ClinVar PMID:10973849
- KMT2A: IAGP from ClinVar PMID:25741868
- L1CAM: IEP PMID:18430502
- LMAN2L: EXP from CTD PMID:31043756
- LRSAM1: IAGP from ClinVar PMID:25741868
- MAN1B1: IAGP from ClinVar PMID:24566669
- MAN2B1: IAGP from ClinVar PMID:28492532
- MAP2K2: IAGP from ClinVar PMID:24033266
- MAX: IAGP from ClinVar PMID:25741868
- MBL2: susceptibility, IAGP PMID:24856568
- MED12 (mediator complex subunit 12): IAGP from ClinVar PMID:28492532
- MFN2: IAGP from ClinVar PMID:28492532
- MPZ: IAGP from ClinVar PMID:12805115
- MRPS33 (mitochondrial ribosomal protein S33): EXP from CTD PMID:31043756
- MRTFA: IAGP from ClinVar PMID:28492532
- MSH6: IAGP from ClinVar PMID:25741868
- MSL3: IAGP from ClinVar PMID:25741868
- MT-ND1: IAGP PMID:15533721
- MTHFR (methylenetetrahydrofolate reductase): EXP from CTD PMID:17074966
- NCAM1: IAGP PMID:15050861
- NCAN: EXP from CTD PMID:31043756
- NDUFS7: IEP PMID:20368511
- NDUFV2: EXP from CTD PMID:19135101
- NEFH: IAGP from ClinVar PMID:17576681
- NGF: sexual dimorphism, IAGP PMID:21294249
- NOTCH1: IAGP from ClinVar PMID:25741868
- NR3C1: EXP from CTD PMID:14708030
- NRG1: IAGP PMID:18585932; ISO PMID:34189720
- NTHL1: IAGP from ClinVar PMID:25741868
- NTNG1: EXP from CTD PMID:17507910
- NTNG2: EXP from CTD PMID:17507910
- NTRK1: EXP from CTD PMID:14708030
- NTRK2: EXP from CTD PMID:19018715; IEP PMID:21612826
- PACS1: EXP from CTD PMID:31043756
- PC: EXP from CTD PMID:31043756
- PDE4B: EXP from CTD PMID:18394866
- PER3: sexual dimorphism, IAGP PMID:30121446
- PLEKHO1: EXP from CTD PMID:31043756
- POLE: IAGP from ClinVar PMID:24033266
- POLG: IAGP from ClinVar PMID:11431686; ISS from MouseDO
- POMC: EXP from CTD PMID:2843795
- POU3F2: EXP from CTD PMID:31043756
- PPP1R1B (protein phosphatase 1 regulatory inhibitor subunit 1B): IAGP PMID:23295814
- PRPH2: IAGP from ClinVar PMID:11139241
- PRX: IAGP from ClinVar PMID:28492532
- PTGS1: IEP PMID:20038946
- PTGS2: IEP PMID:20038946
- PVALB: EXP from CTD PMID:14708030
- RAP1GAP: IEP PMID:16687443
- RELN: EXP from CTD PMID:11126396; IEP PMID:11126396
- RIMS1: EXP from CTD PMID:31043756
- RINT1: IAGP from ClinVar PMID:25741868
- RPGRIP1L: IAGP from ClinVar PMID:28492532
- RPS6KA2: EXP from CTD PMID:31043756
- RYR1: IAGP from ClinVar PMID:25741868
- S100B: EXP from CTD PMID:15581912; ISO PMID:15581912
- SCN2A: EXP from CTD PMID:31043756
- SCN4A (sodium voltage-gated channel alpha subunit 4): IAGP from ClinVar PMID:1310898
- SCN9A: IAGP from ClinVar PMID:28492532
- SERPINA1: EXP from CTD PMID:17659342
- SHANK2: EXP from CTD PMID:31043756
- SHANK3: IAGP from ClinVar PMID:25741868
- SLC18A1: IAGP PMID:16936705
- SLC5A3: EXP from CTD PMID:16420717
- SLC6A1: IAGP from ClinVar PMID:28492532
- SLC6A4: EXP from CTD PMID:11772685; IAGP PMID:10484962
- SNAP25: EXP from CTD PMID:14708030
- SNCA (synuclein alpha): IEP PMID:19198857
- SP4: EXP from CTD PMID:19401786
- SPG11: IAGP from ClinVar PMID:19194956
- SRPK2: EXP from CTD PMID:31043756
- SRSF3 (serine and arginine rich splicing factor 3): IEP PMID:18281098
- SSBP2 (single stranded DNA binding protein 2): EXP from CTD PMID:31043756
- SSTR5: IAGP PMID:12192619
- STARD9: EXP from CTD PMID:31043756
- STAT4: IAGP from ClinVar PMID:25741868
- STK4: EXP from CTD PMID:31043756
- SYNE1: susceptibility, IAGP PMID:28178086
- TAC1: EXP from CTD PMID:15845098
- TACR1: EXP from CTD PMID:19204064
- TENM4: EXP from CTD PMID:21926972
- THSD7A: EXP from CTD PMID:31043756
- TMC1: IAGP from ClinVar PMID:24033266
- TMEM127: IAGP from ClinVar PMID:20154675
- TNFRSF11B: IEP PMID:20861651
- TPH2: IEP PMID:16240163
- TRANK1: EXP from CTD PMID:31043756
- TRPC3: EXP from CTD PMID:23602965
- TRPM2: EXP from CTD PMID:23602965
- TRPV4: IAGP from ClinVar PMID:25741868
- TSHB: EXP from CTD PMID:6455462
- VWF: IEP PMID:19839997
- ZCCHC2: EXP from CTD PMID:31043756
- ZNF592: EXP from CTD PMID:31043756

Genes annotated directly: IAGP from ClinVar (7):
- HNRNPU (heterogeneous nuclear ribonucleoprotein U)
- ASH1L (ASH1 like histone lysine methyltransferase)
- TCF4 (transcription factor 4)
- EP300 (EP300 lysine acetyltransferase)
- MED13L (mediator complex subunit 13L)
- EEF2 (eukaryotic translation elongation factor 2)
- UNC13A (unc-13 homolog A)

Further genes annotated to more specific terms (1):
XBP1
